Disease: Infantile Liver Failure Syndrome 3
Species: Homo sapiens
Database: Rat Genome Database disease ontology annotations
Identifier: DOID:9008663
Synonyms: ILFS3; RINT1-RELATED CONDITION
Parent terms: is a infantile liver failure syndrome
Evidence codes: IAGP association of genotype and phenotype

Genes annotated directly (1):
- RINT1 (RAD50 interactor 1): IAGP from ClinVar; IAGP from OMIM; IAGP from ClinVar PMID:25741868; 1 more
